Organism: Mus musculus
Source: MSigDB 2026.2.Mm, Mammalian Phenotype Ontology

Members (7):
Apela, Ccn3, Cxcr4, Pecam1, Ptgis, Slc14a2, Tfap2b

Gene list: MP_KIDNEY_VASCULAR_CONGESTION
obstruction of the normal flux of blood within the blood vessel network of the organ of secretion
Exact source: MP:0000532
